Organism: Drosophila melanogaster
Source: Alliance of Genome Resources disease annotations
Evidence codes: IEA electronic annotation

Associated genes (1):
- sty (sprouty): implicated via orthology, IEA based on SPRY4 (Hsa)

Disease: hypogonadotropic hypogonadism 17 with or without anosmia
A hypogonadotropic hypogonadism that has material basis in heterozygous mutation in the SPRY4 gene on chromosome 5q31, sometimes in association with mutations in other genes.
Identifier: DOID:0090079
Synonyms: HH17; SPRY4-related condition
Parent terms: is a autosomal dominant disease; is a hypogonadotropic hypogonadism; is a Olfaction Disorders
